GO term: Mis6-Sim4 complex
Species: Saccharomyces cerevisiae S288C
Database: Gene Ontology annotations
Description: A protein complex that forms part of the inner kinetochore, which is involved in the loading of the centromeric histone h3 variant CENP-A onto centromeres and in centromere specific heterochromatin formation. The complex contains about 12 proteins, of which two are known as Mis6 and Sim4 in S. pombe and CENP-I and CENP-H in human.
Identifier: GO:0031511
Synonyms: Mis6-Mal2-Sim4 centromere complex; Sim4 complex
Parent terms: is a protein-containing complex; part of inner kinetochore
Aspect: cellular component
Evidence codes: IBA biological aspect of ancestor

Genes annotated directly (1):
- NKP2 (Nkp2p): part of, IBA
